# vimseltinib

Organism: Homo sapiens
Source: Probes & Drugs

Targets (8):
- CSF1R (colony stimulating factor 1 receptor): inhibitor; biochemical pActivity 8.22; cellular pActivity 7.88
- LCK (LCK proto-oncogene, Src family tyrosine kinase): cellular pActivity 5.55
- PDGFRB (platelet derived growth factor receptor beta): biochemical pActivity 5.64
- KIT (KIT proto-oncogene, receptor tyrosine kinase): inhibitor; biochemical pActivity 6.5; cellular pActivity 5.8
- CYP2C9 (cytochrome P450 family 2 subfamily C member 9): biochemical pActivity 4.79
- PDGFRA (platelet derived growth factor receptor alpha): inhibitor; biochemical pActivity 6.0
- PTK6 (protein tyrosine kinase 6): cellular pActivity 5.68
- FLT3 (fms related receptor tyrosine kinase 3): biochemical pActivity 5.57
